Organism: Homo sapiens
Source: CellMarker 2.0
Tissue: Superior frontal gyrus
Condition: normal

Marker genes (18):
- CALB1 (calbindin 1): experiment (PMID 33432193)
- CALB2 (calbindin 2): experiment (PMID 33432193)
- CCK (cholecystokinin): experiment (PMID 33432193)
- CRHBP (corticotropin releasing hormone binding protein): experiment (PMID 33432193)
- GAD1 (glutamate decarboxylase 1): experiment (PMID 33432193)
- NDNF (neuron derived neurotrophic factor): experiment (PMID 33432193)
- NOS1 (nitric oxide synthase 1): experiment (PMID 33432193)
- NPY (neuropeptide Y): experiment (PMID 33432193)
- PDYN (prodynorphin): experiment (PMID 33432193)
- PNOC (prepronociceptin): experiment (PMID 33432193)
- PVALB (parvalbumin): experiment (PMID 33432193)
- RELN (reelin): experiment (PMID 33432193)
- SST (somatostatin): experiment (PMID 33432193)
- TAC1 (tachykinin precursor 1): experiment (PMID 33432193)
- TAC3 (tachykinin precursor 3): experiment (PMID 33432193)
- TH (tyrosine hydroxylase): experiment (PMID 33432193)
- TIPE3 (TNF alpha induced protein 8 like 3): experiment (PMID 33432193)
- VIP (vasoactive intestinal peptide): experiment (PMID 33432193)

Cell type: Inhibitory neuron, Superior frontal gyrus
Cell Ontology: CL:0008029
Papers: Molecular characterization of selectively vulnerable neurons in Alzheimer's disease. Nature neuroscience 2021 (PMID 33432193)
